Organism: Homo sapiens
Source: Rat Genome Database disease ontology annotations
Evidence codes: EXP inferred from experiment; IAGP association of genotype and phenotype; ISS sequence or structural similarity

Genes annotated directly (7):
- APOE (apolipoprotein E): EXP from CTD; IAGP from OMIM; IAGP from ClinVar PMID:10432380; 2 more
- C3 (complement C3): IAGP from ClinVar PMID:25741868
- CFHR1 (complement factor H related 1): EXP from CTD; IAGP from OMIM
- CFHR3 (complement factor H related 3): EXP from CTD; IAGP from ClinVar PMID:25741868 | susceptibility, IAGP from OMIM
- CRYBA1 (crystallin beta A1): ISS from MouseDO
- HMCN1 (hemicentin 1): EXP from CTD; IAGP from ClinVar; IAGP from OMIM; 6 more
- VLDLR (very low density lipoprotein receptor): ISS from MouseDO

Disease: age related macular degeneration 1
An age related macular degeneration associated with polymorphism in the hemicentin gene (HMCN1) on chromosome 1q25.3-q31.1.
Identifier: DOID:0110014
Synonyms: age related maculopathy 1; ARMD1
Parent terms: is a age related macular degeneration
